GOBP_RESPONSE_TO_GLYCOPROTEIN
Mus musculus, MSigDB 2026.2.Mm, GO biological process

response to glycoprotein

Exact source: GO:1904587

Members (9):
Tshr, Slc5a5, Rplp0, Man1a, Edem2, F7, Nppc, Edem3, Tifab
